mammary gland specification (GO:0060594)
Rattus norvegicus, miEAA, GO Annotations indirect mature

microRNAs (2):
- rno-miR-1-3p
- rno-miR-206-3p
